Organism: Rattus norvegicus
Source: Gene Ontology annotations
Aspect: molecular function
Evidence codes: IBA biological aspect of ancestor; IEA electronic annotation; ISO sequence orthology; ISS sequence or structural similarity

Genes annotated directly (1):
- Abcb6 (ATP binding cassette subfamily B member 6): enables, IEA; ISS; IBA; ISO

GO term: ABC-type heme transporter activity
Catalysis of the reaction: ATP + H2O + heme(in) = ADP + phosphate + heme(out).
Identifier: GO:0015439
Synonyms: ATP-dependent heme transmembrane transporter activity; haem-transporting ATPase activity; heme-transporting ATPase activity
Parent terms: is a heme transmembrane transporter activity; is a ABC-type transporter activity
